Gene set: GDP-Man:Man1GlcNAc2-PP-Dol alpha-1,3-mannosyltransferase activity
Species: Homo sapiens
Database: Harmonizome dataset GO Molecular Function Annotations 2025
Description: Catalysis of the reaction: beta-D-Man-(1->4)-beta-D-GlcNAc-(1->4)-D-GlcNAc-diphosphodolichol + GDP-alpha-D-mannose = alpha-D-Man-(1->3)-beta-D-Man-(1->4)-beta-D-GlcNAc-(1->4)-D-GlcNAc-diphosphodolichol + GDP + H+. This reaction is the transfer of an alpha-D-mannosyl residue from GDP-mannose into lipid-linked oligosaccharide, forming an alpha-(1->3)-D-mannosyl-D-mannose linkage. (Gene Ontology, GO_0004378)
Link: http://amigo.geneontology.org/amigo/term/GO:0004378
Set type: molecular function
Association: gene-molecular function associations from curated gene annotations
Measurement: association by literature curation

Genes (1):
- ALG2 (ALG2 alpha-1,3/1,6-mannosyltransferase)
